phosphatidylinositol N-acetylglucosaminyltransferase activity (GO:0017176)
Mus musculus, miEAA, GO Annotations indirect mature

microRNAs (14):
- mmu-let-7b-5p
- mmu-miR-149-5p
- mmu-miR-3059-5p
- mmu-miR-3079-5p
- mmu-miR-3082-5p
- mmu-miR-329-3p
- mmu-miR-3472
- mmu-miR-362-3p
- mmu-miR-466f-3p
- mmu-miR-466i-3p
- mmu-miR-466m-3p
- mmu-miR-466o-3p
- mmu-miR-541-5p
- mmu-miR-590-3p
